11282888-SuppTable4
Homo sapiens, Harmonizome dataset GeneSigDB Published Gene Signatures

Study: PMID:11282888
Link: http://genesigdb.org/genesigdb/signaturedetail.jsp?signatureId=11282888-SuppTable4
Set type: PubMedID
Association: gene-PubMedID associations by PubMedID of publication reporting gene signature
Measurement: association by data aggregation

Genes (14):
- RBM3 (RNA binding motif protein 3)
- CCNI (cyclin I)
- HNRNPA2B1 (heterogeneous nuclear ribonucleoprotein A2/B1)
- HLA-E (major histocompatibility complex, class I, E)
- HELZ (helicase with zinc finger)
- TTC3 (tetratricopeptide repeat domain 3)
- TMED10 (transmembrane p24 trafficking protein 10)
- LCP1 (lymphocyte cytosolic protein 1)
- CTDSP2 (CTD small phosphatase 2)
- BTN3A2 (butyrophilin subfamily 3 member A2)
- OAZ1 (ornithine decarboxylase antizyme 1)
- DPYSL2 (dihydropyrimidinase like 2)
- GPM6B (glycoprotein M6B)
- PTPN12 (protein tyrosine phosphatase non-receptor type 12)
